transversus thoracis
Mus musculus, Alliance of Genome Resources curated wild-type expression

Identifier: EMAPA:19267
Parent terms: is a pectoral girdle and thoracic body wall muscle
Aspect: anatomical structure

Genes expressed here (2):
- Syne1 (spectrin repeat containing, nuclear envelope 1): (TS26, immunohistochemistry) PMID:19509342
- Syp (synaptophysin): (TS26, immunohistochemistry) PMID:19345204
